# spondylocostal dysostosis 7

Organism: Rattus norvegicus
Source: Rat Genome Database disease ontology annotations
Evidence codes: ISO sequence orthology

A spondylocostal dysostosis characterized by severe rib and vertebral malformations, which may result in lethal respiratory compromise that has material basis in homozygous mutation in the DMRT2 gene on chromosome 9p24.

Genes annotated directly (1):
- Dmrt2 (doublesex and mab-3 related transcription factor 2): ISO from OMIM

Identifier: DOID:0061255
Synonyms: SCDO7; SPONDYLOCOSTAL DYSOSTOSIS 7, AUTOSOMAL RECESSIVE
Parent terms: is a Spondylocostal Dysostosis, Autosomal Recessive
